Organism: Homo sapiens
Source: Probes & Drugs

Targets (18):
- FBXO3 (F-box protein 3): biochemical pActivity 4.75
- FFP: biochemical pActivity 4.45
- HDAC1 (histone deacetylase 1): biochemical pActivity 4.94
- HDAC10 (histone deacetylase 10): cellular pActivity 5.09
- HDAC11 (histone deacetylase 11): cellular pActivity 5.09
- HDAC2 (histone deacetylase 2): biochemical pActivity 5.29
- HDAC3 (histone deacetylase 3): cellular pActivity 5.09
- HDAC4 (histone deacetylase 4): cellular pActivity 5.09
- HDAC5 (histone deacetylase 5): cellular pActivity 5.09
- HDAC6 (histone deacetylase 6): biochemical pActivity 4.57
- HDAC7 (histone deacetylase 7): cellular pActivity 5.09
- HDAC8 (histone deacetylase 8): cellular pActivity 5.09
- HDAC9 (histone deacetylase 9): cellular pActivity 5.09
- KMT2A (lysine methyltransferase 2A): biochemical pActivity 4.6
- MEN1 (menin 1): biochemical pActivity 4.6
- RECQL (RecQ like helicase): biochemical pActivity 4.6
- RORC (RAR related orphan receptor C): biochemical pActivity 4.62
- STK17B (serine/threonine kinase 17b): biochemical pActivity 5.51

Compound: SKI V
